Organism: Sus scrofa
Source: Gene Ontology annotations
Aspect: biological process
Evidence codes: IEA electronic annotation

Genes annotated directly (2):
- FGF10 (fibroblast growth factor 10): involved in, IEA
- YAP1 (Yes1 associated transcriptional regulator): involved in, IEA

Further genes annotated to more specific terms (31):
- TGFA (transforming growth factor alpha)
- FERMT1 (FERM domain containing kindlin 1)
- OR51E2
- SOX9 (SRY-box transcription factor 9)
- CLEC12B (C-type lectin domain family 12 member B)
- WNT5A (Wnt family member 5A)
- TEK (TEK receptor tyrosine kinase)
- CD34 (CD34 molecule)
- WNT16 (Wnt family member 16)
- NRARP (NOTCH regulated ankyrin repeat protein)
- TGFBR1 (transforming growth factor beta receptor 1)
- CCN3 (cellular communication network factor 3)
- ERN1 (endoplasmic reticulum to nucleus signaling 1)
- ID2 (inhibitor of DNA binding 2)
- EPHA2 (EPH receptor A2)
- EREG (epiregulin)
- IL6 (interleukin 6)
- NOX5 (NADPH oxidase 5)
- CDH13 (cadherin 13)
- KRT2 (keratin 2)
- SERPINB1 (serpin family B member 1)
- NFKBIZ (NFKB inhibitor zeta)
- LOXL2 (lysyl oxidase like 2)
- FGL1 (fibrinogen like 1)
- KLK8 (kallikrein related peptidase 8)
- BGLAP (bone gamma-carboxyglutamate protein)
- MEF2C (myocyte enhancer factor 2C)
- LOC106504268 (protein kinase cAMP-dependent X-linked catalytic subunit)
- THAP1 (THAP domain containing 1)
- FAP (fibroblast activation protein alpha)
- CFAP100 (cilia and flagella associated protein 100)

GO term: epithelial cell proliferation
The multiplication or reproduction of epithelial cells, resulting in the expansion of a cell population. Epithelial cells make up the epithelium, the covering of internal and external surfaces of the body, including the lining of vessels and other small cavities. It consists of cells joined by small amounts of cementing substances.
Identifier: GO:0050673
Parent terms: is a cell population proliferation
Child terms with annotated genes: endothelial cell proliferation (9); mammary gland epithelial cell proliferation (2); keratinocyte proliferation (8); type B pancreatic cell proliferation (3); urothelial cell proliferation (1); epithelial cell proliferation involved in prostate gland development (1); hepatocyte proliferation (3); melanocyte proliferation (4); epithelial cell proliferation involved in renal tubule morphogenesis (1)
